response to organophosphorus
Drosophila melanogaster, Gene Ontology annotations

Any process that results in a change in state or activity of a cell or an organism (in terms of movement, secretion, enzyme production, gene expression, etc.) as a result of an organophosphorus stimulus. Organophosphorus is a compound containing phosphorus bound to an organic molecule; several organophosphorus compounds are used as insecticides, and they are highly toxic cholinesterase inhibitors.

Identifier: GO:0046683
Parent terms: is a response to chemical
Child terms with annotated genes: response to cAMP (3)
Aspect: biological process
Evidence codes: IMP mutant phenotype

Genes annotated directly (2):
- alpha-Est7 (alpha-Esterase-7): involved in, IMP PMID:22198472
- Cyp6g1 (Cytochrome P450 6g1): involved in, IMP PMID:12826097

Further genes annotated to more specific terms (3):
Duox Rap1 Crtc
